Organism: Candidozyma auris
Source: Gene Ontology annotations
Aspect: molecular function
Evidence codes: IEA electronic annotation

Genes annotated directly (1):
- CJI97_004435: enables, IEA

GO term: porphobilinogen synthase activity
Catalysis of the reaction: 2 5-aminolevulinate = 2 H2O + H+ + porphobilinogen.
Identifier: GO:0004655
Synonyms: aminolevulinate dehydratase activity; delta-aminolevulinic acid dehydratase activity
Parent terms: is a hydro-lyase activity
